microRNA set: positive regulation of smooth muscle cell chemotaxis (GO:0071673)
Species: Mus musculus
Database: miEAA, GO Annotations indirect mature

microRNAs (4):
- mmu-miR-124-3p
- mmu-miR-24-3p
- mmu-miR-7b-5p
- mmu-miR-9-5p
